Organism: Xenopus tropicalis
Source: Alliance of Genome Resources disease annotations
Evidence codes: IEA electronic annotation

Associated genes (1):
- zc3h14 (zinc finger CCCH-type containing 14): implicated via orthology, IEA based on Nab2 (Dme), ZC3H14 (Hsa)

Disease: autosomal recessive intellectual developmental disorder 56
An autosomal recessive intellectual developmental disorder that has material basis in homozygous mutation in the ZC3H14 gene on chromosome 14q31.
Identifier: DOID:0081217
Synonyms: INTELLECTUAL DISABILITY, AUTOSOMAL RECESSIVE 56; Mental Retardation, Autosomal Recessive 56; MRT56; ZC3H14-RELATED CONDITION
Parent terms: is a autosomal recessive intellectual developmental disorder
